GO term: 8-oxo-7,8-dihydroguanosine triphosphate pyrophosphatase activity
Species: Escherichia coli K-12
Database: Gene Ontology annotations
Description: Catalysis of the reaction: 8-oxo-7,8-dihydroguanosine triphosphate (8-oxo-GTP) + H2O = 8-oxo-7,8-dihydroguanosine diphosphate (8-oxo-GDP) + phosphate. 8-oxo-7,8-dihydroguanosine triphosphate (8-oxo-GTP) is the oxidised form of the free guanine nucleotide and can act as a potent mutagenic substrate for transcription.
Identifier: GO:0008413
Synonyms: 7,8-dihydro-8-oxoguanine-triphosphatase activity; 8-oxo-7,8-dihydroguanine triphosphatase activity; 8-oxo-7,8-dihydroguanosine triphosphatase activity; 8-oxo-GTPase activity
Parent terms: is a nucleoside triphosphate diphosphatase activity
Aspect: molecular function
Evidence codes: IBA biological aspect of ancestor; IDA direct assay; IEA electronic annotation

Genes annotated directly (2):
- nudG (5-hydroxy-CTP diphosphatase): enables, IBA
- mutT (8-oxo-dGTP diphosphatase): enables, IDA PMID:10373420; IDA PMID:15850400; IDA PMID:3288626; IDA PMID:9311918; 2 more
